GO term: G protein-coupled UTP receptor activity
Species: Danio rerio
Database: Gene Ontology annotations
Description: Combining with a nucleotide and transmitting the signal to a heterotrimeric G-protein complex to initiate a change in cell activity, activated by UTP.
Identifier: GO:0045030
Parent terms: is a G protein-coupled pyrimidinergic nucleotide receptor activity
Aspect: molecular function
Evidence codes: IBA biological aspect of ancestor

Genes annotated directly (2):
- p2ry2.3 (purinergic receptor P2Y2, tandem duplicate 3): enables, IBA
- p2ry6 (pyrimidinergic receptor P2Y6): enables, IBA
